# RCOR1 (REST corepressor 1) (part 2 of 4)

Organism: Homo sapiens
Source: TFLink, small- and large-scale evidence

Targets, continued:
COL1A2, ZNF417, SULT2B1, FBXO41, IFT20, SH2B2, NUP210, TRA2A, TET3, SLC13A3, MYO1C, SLC41A1, HCFC2, TRAJ6, SDHA, FBXO42, RAB10, FAIM2, CYRIB, RHBDL1, LHFPL4, ARPIN, NELFE, DOCK5, PCDHGA12,
LOX, ADGRF3, ULK3, TMX3, DLX2, BOD1, NINJ1, MTERF1, RPEL1, SACM1L, ANKRD23, ZCRB1, AVL9, ZXDB, PRKAR2B, ZNF345, EXD1, SGSM1, SRSF6, MRS2, C5orf22, THOC2, IL10RA, RASGEF1B, GBGT1,
PDCD2, EHHADH, TMEM50B, ANGPTL6, GTF3C5, INSL6, ATF7IP, KRT10-AS1, TSPAN10, ACTL6B, GNAT2, CLIP4, NEDD8, CCNB2, UBE2L5, OOSP1, FNDC4, H2BC12, KLHL41, CR1L, CATIP, CLLU1-AS1, LAMB2, CCL25, LOC440313,
CEP350, CARS1, ZNRF4, AARSD1, OSBPL2, MRPL58, SPRR2A, BPHL, ACTR10, CEP76, SELENOO, TROAP, TMEM68, RAB40A, COXFA4L3, INPPL1, SFSWAP, MSTO1, ZNF658, SART1, GATAD1, RERE, GLT8D2, NTNG1, HGSNAT,
LOC645967, COL9A2, E2F5, ARIH2, CCNG1, MTPAP, HSPB9, AANAT, SPEN, ALDH2, ARHGAP5, CASP1, RELB, ART4, RNF115, IL12A, CNIH1, PTPN18, DTX3L, PRR5L, HOXC13, CNKSR3, SHISAL1, NRCAM, TTC32,
SHISA8, STMN3, TXNL4A, CCT2, PRM2, NCK2, TOP1, ZNF493, ZNF230, ATP2B4, NECTIN1, KRCC1, UBXN2A, IGSF22, MTUS1, KANSL2, KCTD18, WDR1, HDGFL2, TMEM208, FBXL8, FSIP1, PWP1, SNX3, DENND6A,
ANO3, OR1Q1, ZNF177, NUMA1, GEMIN7, DLG4, PDE7A, ADAMTS9, ABHD4, MX2, CELF5, SLC22A5, ZNF226, NDUFA5, ID1, FAM171A1, RNF113A, PLA2G4A, DLX5, MYB, FCF1, DIDO1, CACFD1, SLC49A4, ABHD16A,
IL19, ARV1, NIPA1, ADSS1, RPL3L, CRISPLD2, SDF2, PLAT, OR10S1, IFI16, KRT222, CMTM4, CPN2, LYRM2, CCDC78, TMEM8B, SPTLC2, PPP1R13L, SPP1, PHYKPL, HTR1D, SOBP, VHL, EEPD1, VPS50,
CIB1, GNG7, CXCL5, NPL, SOX9, FEV, GARIN5A, SPA17, KBTBD7, SYT8, IGF2, MICAL2, ZNF48, MCRIP1, OXNAD1, PHYHIP, NDOR1, SAP30, STARD4, CMTM7, BLACE, ABRACL, ROR2, CBX6, MYL10,
ZNF763, STRBP, CDC25B, PSMC4, B3GNT4, SYNE3, EEF1AKMT2, TADA2B, INO80E, JADE1, ZNF287, TEAD1, EZH2, BCL2L10, RAD51C, SCT, SMG7, CDCA2, EME1, UBR1, OSR2, CPA5, RAD51AP1, LUZP1, STPG1,
FAM228B, MST1, LATS2, UNC79, ASTL, ACTRT3, CD2AP, PDHX, ARMC6, CHST13, PURG, ZDHHC13, H3-3A, PDK3, ZNF664, RACGAP1, PPP2R3C, ZFC3H1, ZNF513, CEBPG, C11orf16, IGLV3-19, GEMIN5, SCN2A, DMWD,
NFYA, SLC16A14, XYLT1, KATNBL1, ST6GAL1, PPRC1, RAB36, CLDN25, DCAF4, WDR81, MEF2D, PTPN12, MARCHF6, CLUH, SUCO, RGL2, MGAT4A, DERL1, KIF14, C1QTNF6, TAS1R3, PKP4, ZNF101, DNAJB5, MBTPS1,
ANKRD36, PPIA, LRRD1, RCBTB1, RECQL4, CDC42SE2, ZBTB25, MTERF4, TRMT1L, ATG4C, FBXW7, TEAD3, AIMP2, TBCE, ARHGAP4, P2RX3, CDK10, WNT2B, KCNQ1, HSPA14, LGI2, ZNF146, METTL23, DYNC2LI1, TNFSF15,
ZNF280B, TBXA2R, ATM, PLA2G4B, SETD3, HPDL, DDX17, DYNLT2B, RCOR3, LIPM, DYNC1I1, AMDHD1, VOPP1, GPR4, RTN3, SEPHS2, GIN1, UNC13B, ORC6, P2RX1, HEMK2, NDST1, WARS2, FADS3, AKIRIN2,
TMEM50A, BHLHE40, SLC13A5, NEUROD2, EIF4A3, DISP3, HSPE1, MICALL1, ARNT2, TREX1, TMX2, FOXN4, SLC8A1, PPFIA1, ZNF703, SMTN, CHD9, RRP1B, NHLRC4, ABCF1, ACE, CBX1, KHDC4, KCNK12, FMNL1,
GPR162, EDC4, LIME1, UBE2J1, VPS13A, KLHDC4, KPNA7, ATN1, IFT81, CMPK1, PLAC1, KIAA1671, H4C7, LUZP2, SAXO5, ACP6, FZD5, P2RX6, NF2, FAM174A, CKB, CHN2, NPFF, LATS1, KLHDC1,
RASA2, SNX1, MDM2, CEP295NL, GUSB, QSOX2, FMR1, GAD1, WSCD2, SEMA4F, POLR1E, NEDD1, RIOK3, NMRK1, VCL, TNFAIP6, PLTP, NUP188, YIPF2, EFNB3, RNF144B, MFAP5, PRMT2IP, CCNYL1, ITIH1,
PDZK1IP1, MYO7B, RBM17, SKIC2, BET1L, RARB, IGSF11, MMACHC, TPGS2, AREL1, SDHAF1, CALR, UHMK1, WRN, ZNF431, NRSN2, SPAG5, P3H4, STAMBPL1, AKAP13, SMARCA2, RNF2, PSMC3, RTL8A, OSBP2,
MTSS1, P3H2, MEMO1, SLC41A3, SMIM40, ABHD14A, HOXD3, ZNF426, NIPSNAP3B, BCL3, TMEM64, TACC2, METTL16, ZNF143, NPHP1, EFNA4, PRLR, CTDP1, SNX31, TRIM45, GPR3, CYP4V2, MAP2K2, H2BC17, PHF1,
YTHDF1, ALKBH3, TDRD10, LRRK1, C16orf86, CFAP206, MCMBP, RHOQ, POU2F1, CNKSR1, SPRYD7, NAXD, NEK8, ALDH1A2, BLTP2, LOXL1, CTNS, SHANK2, KPNA3, P3H3, HNRNPA1, MAJIN, H2BC4, ZNF365, NR4A3,
PUF60, ZNF419, TMEM38B, KCNB1, TSPAN5, MSL1, CACNA1B, KRT86, PRR19, CPD, ALS2, VPS37B, TRIM37, UBQLN4, YY1, TTLL4, MEOX1, RAB3B, NUP205, SYTL3, CCL3, CLCN7, CCDC9, PNMA1, VEPH1,
STAU2, GLS, BCL2L11, ZBTB10, SH3BP4, PRR14, ALDH3B1, NCAM2, KIF13B, ZNF45, LTA4H, UBE2F, MAPK7, HPS6, SUCLG1, FBXO28, TTBK2, RAB12, ANAPC4, PTEN, SP140L, OGFOD3, MVB12A, TARBP1, KCTD10,
VIPR1, KIAA1958, FAM234B, NSMAF, TAF9, HECW1, TMEM150B, WRAP73, RPS29, C18orf32, MYO1E, HPS1, WDFY3, LIN7B, MEPCE, C10orf53, POP5, FBXO21, RBM25, BZW1, MPHOSPH8, EIF2S1, MMS22L, CTNNA1, CRY1,
NT5C3B, PRPF19, ADAM12, AZU1, ERAP2, NOP53, HESX1, HMG20A, CREB5, EPOP, BYSL, PEAK3, RHPN2, ZDHHC9, RETREG3, FBN1, SUSD2, RPS6KL1, BMF, SUV39H1, ST6GALNAC2, TRIM8, DBI, ATP8B4, H2AX,
SYCE2, TBC1D25, SERPINB6, GPX5, FANCD2OS, STAC2, DHX29, JADE2, SLC25A39, STARD13, CYFIP2, NRGN, C7, GNPAT, KIAA0319L, LSM2, NFKBIE, PXMP4, ZC3H11D, UROD, TBX21, SLC5A5, KCTD6, SEC23A, TRIM47,
SFMBT1, SMARCE1, BTRC, HSD17B1, SF3B3, ANLN, ZNF486, DNALI1, TBC1D16, RNF43, CC2D2A, BARHL1, HAUS8, OSGEP, CHD2, MNMIP1, C6orf62, BBS9, ZHX2, RNF214, IGLV10-54, SARDH, SLC30A6, ATP11A, SPN,
HNRNPDL, PPCDC, WNT5B, CCDC102A, EIF2B4, TBC1D7, GART, PLIN5, FNDC3B, IFIH1, WAPL, GBP5, POLD1, PSMD14, ACIN1, SCPEP1, SRD5A1, SYNE4, JAKMIP2, KAT2B, DDB2, ESRRA, GTF3C6, MCTP1, KCND2,
RBP5, ITPK1, BTK, CDC50A, REXO4, ROBO3, SCRT2, SCN4B, NPW, EMSY, SMDT1, SMC4, SAAL1, CDK18, RNF157, C10orf67, PPP1R11, LAPTM4A, OVOL2, YKT6, OTULINL, EIF2AK4, TATDN2, GOLIM4, PCCB,
ARID5A, CLIP2, SRP54, SDCBP2, TIMCC, ITSN2, CCDC63, SPOCK1, HINT2, RPS6KA5, TPST1, PTOV1, FAM81A, PNKP, JMJD6, ZNF778, CFAP70, JPT2, ZNF420, HLX, PCTP, CPSF7, SNX21, METAP2, MIX23,
C1orf116, HSD17B2, FBXL2, SOCS4, CAST, CABP5, SPG7, NUFIP2, RIC8B, NCOA6, IGFBP5, SEC16A, KCNQ5, SIGLEC6, PGCKA1, ZNF594, STK3, PERM1, CSNK1G3, MITD1, LRIG1, DPP3, ANKS6, FAM174B, KMT2A,
ANKDD1A, WASHC4, OLFM3, VSIG10, FN1, ZNF599, SLC2A12, SNX11, GMPR, CDK20, CPEB1, LBX2, GPR137C, NKRF, ZNF692, MTA3, CAMK2A, CTTNBP2, C19orf48P, SNTA1, PARK7, NOTCH2, NEDD8-MDP1, GRINA, KLF5,
PAK4, ZNF471, GADD45A, TP53RK, MTRES1, CITED1, UBE2H, ZYG11B, ATG3, ATCAY, RBM33, AURKA, ARHGEF2, INHA, ABHD14B, MED12L, PXMP2, PEX16, MANBAL, C12orf43, MAP2K1, HACL2, RIMS1, SEC14L4, ALOX5,
CFAP298, UBE2G2, HAPLN2, FGF11, SLC28A1, RPL35, ZNF813, THOC7, CISD2, KLHL11, GSK3A, RD3L, PIK3CB, MOV10L1, C2orf15, SOST, GGT1, STX6, CD58, POGLUT1, RAB34, COLQ, ASXL1, PALLD, ECPAS,
HAT1, CBR1, NAA60, ZNF713, PFN4, RBMS2, LRWD1, ANAPC5, NDUFB8, PINX1, COL26A1, NOPCHAP1, FZD2, ZNF385B, MFSD6, TASOR2, HLA-C, TCHP, CENPS-CORT, TMA7, RANBP2, LRRC41, LY6K, GLI4, STUM,
RAMP1, FMC1, MRPL14, PYCR2, SGF29, PAQR9, REEP5, DST, SALL1, ARRB1, BTBD2, RAD54B, SLC51A, TRMT1, SLC8A2, MLF1, TRIM44, MAP1LC3B, WDR25, LGI4, ZFP42, MMP1, BRI3, KCNMB4, AHR,
FAAP24, FBXO22, PADI4, EMB, UBALD2, TMEM263, XRN1, GNG3, CCDC90B, SBF2, MZT2A, TAF7, DDX11, PHTF2, RIBC1, PLA1A, HNRNPR, SMYD3, STAM2, PAQR7, NBPF19, P2RY8, UPP2, SNRPA, MYO18A,
HNRNPH1, PDGFC, ZNF581, POLR2L, RAVER2, COPS7A, BCAR1, MARK1, ADCK1, ELMO1, DNAJC17, WNT5A, TRAJ1, ZNF281, CC2D1B, S1PR5, RASIP1, FERD3L, TMT1B, WDR12, ZNF92, THBS2, DNAJB12, TRAFD1, CPED1,
WBP11, ACACB, CP, NUP35, ST3GAL1, SPICE1, SCAND1, GIPC1, ADAMTS10, PBK, SLC5A6, ZNF799, NCAM1, CELA2A, ZNF554, RPAP1, ZNF256, PXDNL, RASGRP3, YTHDF2, CFAP44, GALNT16, NLRC5, PCYT1B, CLCN4,
PCSK1, TOMM40L, GMPR2, PEX3, TRGV10, NAA30, C11orf86, RGP1, DNAJC21, COL4A1, LY75, POLN, MAP3K9, SACK1B, LGALS8, HSPB3, ST3GAL3, OXCT1, MYOCD, PRICKLE2, GLI1, TMF1, HADHA, CHRAC1, ZNF30,
RSPH6A, DDX41, QTMAN, CCM2, RAB11FIP1, FBXO30, GNG2, INTS7, ELAC1, ARPP19, MTHFSD, ACTMAP, FKBP4, METTL6, TUBB1, ZNF555, ZNF81, RPA3, IFTAP, KRTDAP, ACTR5, EDN2, AP4E1, NPB, PXN,
NOVA1, IREB2, EYA3, PPP3R1, NRARP, HOMER3, SYAP1, ZNF503, CPSF4, HARS1, CNOT10, KLF13, PTGER1, LGI3, TRAM2, LYST, PPP3CA, MPZL1, BORCS6, TUBB4B, RILPL2, CIMAP1B, PEX2, ECHDC1, GAB3,
TACC3, NFE2L2, EMC6, PEX11G, EPGN, ITGAX, RABGAP1, KDM3A, TOMM70, COXFA4L2, PACS1, TMEM205, KLK7, TMEM230, ZNF551, AGPAT3, RNF39, CDHR3, FADS2, CHFR, PCNX1, TRIM65, ZNF764, RNF212, FBXL3,
RARS1, MED23, TPMT, SF3B4, INCA1, SRD5A3, THAP10, ARRB2, ACOT7, CEP126, DNAI4, CMTM6, ITM2A, ELAVL2, SULT1C4, TINAGL1, ZNF592, CPLANE2, ZNF207, SEC62, ADORA2A, HNRNPLL, PTCHD4, SLC25A19, ING1,
BCKDHB, CACNB1, MAPKBP1, IVL, EIF4G1, AHI1, BUD31, DPM3, GHSR, CENPH, CLU, TMCO2, ASIC1, DUSP6, PCNX3, DPY19L4, MAP3K3, CDKN2B, TMEM95, HS3ST3A1, C4orf33, RIOX1, ASAH2B, USP19, RPL7,
DHRSX, CPVL, PANO1, GLG1, CD36, NUP37, ZFTRAF1, PKDCC, WNT7B, GTPBP2, BPI, MRPL22, RNFT1, NDUFAF6, TXLNG, ASB7, RSRC2, GLI2, IL20, GFY, GBP2, ROGDI, DHX38, GRK3, OPA1,
BCL9, TTC9B, DNM1, MMADHC, ZNF329, PCLAF, RNASEH2A, NEDD9, PDSS2, TXNL1, STARD9, ZNF316, CYP3A5, SCAP, RPL22, PER3, SIRAL2, TIGD4, SLC1A4, MDK, NUDT18, CINP, SLC25A26, TPCN2, CDH24,
SLC17A9, GOLGA7B, NOM1, GRHL2, MTBP, TMEM259, PPM1M, MAP6, DBN1, SNAPC5, ACP7, ZFP36L2, IGLV1-40, RIMOC1, ARX, CCHCR1, AIDA, SEC14L5, RPRD1A, TSN, FCER1G, YWHAQ, TRAJ5, ZNF404, CDK11B,
TTYH3, TBX3, PGLYRP4, PLPPR5, AP3S1, PLOD2, GSDMD, NDUFV3, FAM217B, CCDC134, EVA1C, SULT1E1, USP6NL, TIGD3, HCN3, KAZALD1, CCDC197, HMGB1, PRKCI, DYDC1, APBA2, DMD, CIB4, IDNK, CYB5R3,
XPNPEP2, AHSP, ERG, PIGW, OXR1, SAC3D1, POMT1, THUMPD1, XKR8, EIF4EBP2, DRC8, ZNF425, SEC11A, ABHD18, WDR89, MRTO4, RNASET2, ZNF169, KRTAP2-3, ECI2, RAET1L, NEGR1, CDH17, TIMM9, SCN3A,
WDR91, GALNT4, SARS1, POLD4, CENATAC, ZNHIT3, CLDN2, ABCA4, CCDC85C, LY96, PKD2L2, DOK1, PLEKHJ1, TMEM106B, TCEAL9, OLFML2A, HK2, SGMS2, APOC2, MOGAT3, ELL3, MED17, ADAMTS5, FBXO4, PPOX,
TLR6, FAR1, BEX2, FAAP20, DHX57, SYNJ2, MLLT1, PRPF40B, MIXL1, DCTN3, OAT, LETM1, ZNF462, TYW1, ABCB6, OTUD7A, ZNF714, ZNF710, APOH, GALNT5, ZNF667, PABPC1L, C1orf50, COXFA4, MBOAT1,
NHS, DORIP1, GSDMA, VWA7, DNAJC8, FAM241A, TNFRSF10A, SRRM1, MORC1, CALHM3, GZMM, ITM2C, FAM241B, SLC27A1, MPZ, RPL26, SPATA6L, DRC4, HAVCR2, BIN2, ANKRD27, COG3, ST7L, BHLHE41, ISG20L2,
AKNAD1, MED29, SPRR5, IDI1, NTNG2, ARMC1, RTTN, BBIP1, HOXA9, TMEM138, SMAP1, EPS15L1, BCHE, SP5, SYT7, DNASE1L1, ATG7, SH2D7, DERA, PIGM, CDCA3, NEK3, BAHD1, ZNF530, ZNF232,
ZNF514, TMEM59, RPS14, LYNX1-SLURP2, SMURF2, RFNG, UBE2D4, TCAF1, HSPA8, MRPS18B, ARHGAP30, ZNF24, TTC22, KIFBP, EPB41, NOP16, TWIST1, COPE, GTF2A1, RHOJ, RASA1, SVOP, PGBD5, TRAF6, SLC2A1,
CCDC91, RIOX2, ZNF19, RAI14, FBXO15, ATP6V0A2, ZFTA, LCE3D, TOP2A, HTR7, APOO, STAMBP, FAN1, CACNG5, NSUN3, SNRPD3, TFAM, SLC35D2, ERLEC1, ACADVL, CRELD1, HMCES, UFD1, TBCEL, OR2V1,
ADGRG6, CDCA4, ZNF223, GAS1, PSME1, YPEL1, LRATD2, CLEC7A, MOB1A, ADA, DYNLRB2, LMNB1, GON4L, RARS2, AMDHD2, CA8, TYMP, HIRIP3, FBN2, MID1IP1, PDE6B, G0S2, HPF1, MAL2, TPT1,
MRPL54, DNER, LARP7, CEP63, SRCIN1, HACD3, CRCT1, ST3GAL4, SHLD2, CSPG4, H3C1, MRPL37, RIMKLB, SPART, QSER1, POLR3D, NUP62, SYPL1, CD40, FOXP1, PRELID3A, AADACL3, CCS, EPS8L3, ABCD1,
TMED9, PPDPF, COX7B, CAPN15, REXO2, SPG11, TIPIN, PIF1, STK4, ZNF587B, XTBD1, C2, NABP1, BANF1, CACNA1F, MAN1A2, SNAI2, CLSPN, DOT1L, HIP1, MT-ATP8, CALHM4, KCTD17, CEBPA, NSMF,
RP9, RAB11FIP3, SYCE3, COL4A3, CTDSP2, OR10G7, CDKN3, TCF7, PGBD4, USP16, LTB4R2, DCAF4L2, WNK1, LPGAT1, BRAP, ZNF646, PIGL, STAT1, SLC38A12, GMPPA, PTGES2, CASTOR3P, RSPH14, LRRN3, PIGS,
UBR2, SGCB, RNF32, CSF1, RAB5B, C1QC, CDCA5, IRF2BP1, GNA11, SERP1, MAP4, ACMSD, RNF222, MC1R, UBE2L6, PLIN2, EEF1AKMT4-ECE2, NHP2, LCK, ULK4, FAM3A, NOTUM, PACRGL, PRKG1, GFOD1,
IVNS1ABP, PLEKHA6, ZGRF1, PPP1R12A, SULT4A1, CEBPZOS, RABEP1, APOA2, CHCHD3, RPP30, SNU13, TCIRG1, STX19, LGR6, SMAP2, DPF2, PRMT3, ORMDL3, NUDCD1, DYRK1B, CARD8, ANKRD28, HOXB4, EEF1AKMT4, STRC,
LMOD1, ITGAV, GGN, ZNF449, CDNF, SERGEF, SMIM19, TMEM233, KCNAB2, SLC35A3, E2F3, YPEL5, XBP1, RRBP1, AKR1A1, RAB33A, CRIP1, ISYNA1, NSDHL, XDH, SPRY1, AIF1L, SEH1L, CD68, RBM38,
WWC2, ASRGL1, H2BC14, RAB39A, ANAPC2, ZNF600, ZNF791, RRP9, ZBTB34, SLC12A4, KLHL26, HYI, ITPR2, ZNF440, SH2B3, CYB5R1, FOXA2, RPRD1B, TAF8, MCTP2, ATP7A, CCDC169, LGALS12, MYOF, GTPBP3,
VWDE, LALBA, L3MBTL2, NAT14, EID2B, LLGL2, DDX47, C8G, GMIP, MORC3, SUGP1, L2HGDH, CCDC186, TLL1, SCN7A, XPA, LEMD1, LCE6A, EXOG, AKAP6, SETMAR, ELOVL3, GET4, MLPH, PCGF2,
HSPB2-C11orf52, CCDC32, PHF13, PCED1A, ATP7B, PPP2CA, GLMN, GSTM1, LIPA, PPP1R9B, DDX25, PCDH1, TRIB3, SPPL2B, AKT3, NPM2, GAL3ST4, ESRRG, LGALS3, FRAT1, TMEM102, MCOLN1, SLC35D4, FAM234A, PSCA,
COG5, BASP1, ANO2, PPM1B, ILF3, CRYBG3, CDK4, MTG2, ARHGAP19, DGKH, SPTSSB, F5, SHBG, USP27X, POLE3, CNNM3, FBXO10, TMEM141, FANCL, ZNF865, STAT6, PJA2, KIAA0319, B9D1, ZNF888,
COPG1, KLHDC8B, NOS3, TMEM182, PIGV, C17orf75, EP300, FBXW5, MILR1, RNF141, TET1, MCOLN3, ATXN7L1, PIP4K2C, IRX3, DTNBP1, MBTPS2, NAB2, CCSAP, MORN2, POLR3G, SERPINH1, BSDC1, NRG1, GRK4,
ADD1, LMO1, TNFRSF11B, MRM3, SLC6A13, SLC27A6, ZBTB33, KDM8, PIK3C2B, SLC20A1, TRAPPC1, HYCC1, RBM34, FAHD2A, JAK1, ZFP3, DPH7, ABHD6, MDH1, SLC15A4, TP53INP2, EPM2A, TEAD4, PRPF6, TINF2,
ZCCHC12, RAB2A, SH3BP5L, RPUSD3, KIAA0513, TYMS, SLC22A31, AMBP, PXYLP1, REXO1, FOXN2, LGALS3BP, ADRA2B, CLDND1, PIK3CG, SEZ6L2, SPTAN1, PCSK7, PEMT, SRGAP3, ZNF382, ANKRD24, ZNF787, DSP, CANX,
RWDD4, ZC3H8, EHD2, LYPD6B, CAAP1, GYPA, TBK1, GNE, PNMT, RBM3, LGALS9, AMN1, TP73, RPL34, DCUN1D3, SBK1, HOXD11, C6orf89, MTSS2, ARHGEF33, BTN3A3, TBL1X, ETS2, SPRY2, TRAJ24,
OTUD1, SERTAD3, KDF1, PRKAB1, CDKN1C, NGEF, SNAI3, IFT38, SLC38A6, ST8SIA1, RBMX, SLCO3A1, TAB2, CYP4F11, IQSEC1, CLVS1, RAB13, PIGO, RNF112, RPS7, DTNB, FAM185A, LARGE1, ILRUN, GDPGP1,
CCDC146, GLRA2, TSC1, AOPEP, CD248, POLR2I, RPUSD4, MRPS15, CDC42EP3, GIPC3, RPS6KA1, PIK3R1, PHF20L1, TTLL11, DNAJC18, CCDC62, CTRC, SURF4, C10orf143, UBE4B, ATP6V0E1, SLC67A1, EHMT1, EEF2K, RAB8A,
METTL17, RWDD2B, USPL1, APOOL, DICER1, TAF1D, FYTTD1, SPRR1B, CCDC83, CTXN2, NT5DC2, NAV3, IP6K1, CD164, ARL8A, ADCK5, KRT3, CASS4, F2RL3, KATNAL2, MIA3, CREB3L2, ATP5PO, PCGF6, CAMK2G,
EMC2, ZFHX2, LEPR, SEMA3G, WASHC5, COQ7, CNPY3, GRIK4, IL13RA1, PLEKHH1, EXOSC10, CFAP45, NADSYN1, STRN4, TSTD2, NMI, C19orf73, RPP38, GYPC, MSMP, TRMT2B, PWWP3A, DYNC1LI2, TOR3A, UGGT1,
SEC16B, CEBPE, CYTH2, RPL17, LIN9, CD47, EEFSEC, SEPTIN12, RGS4, UPRT, PSMB7, SLC22A11, FBRS, WDR53, MPZL2, MRPL12, SLC31A2, ZFYVE9, SURF1, FHL3, SLC36A4, IFT172, SHPRH, ZNF212, RAB17,
ADH4, TGFBR2, NMD3, PI3, MFAP2, ABHD13, KCNH2, TTLL13, PRELID1, CDH23, PET100, CNTNAP1, RAB37, GAPDH, VANGL1, MECR, LEMD2, RIPOR1, DHX40, ACADM, GINS1, L3MBTL1, CLCNKA, SYNC, PLXNB2,
WNK4, SFI1, CHPF, RALBP1, ADGRV1, PSMD3, KCTD20, ZNF770, TMEM161B, CHEK2, IL40, IGSF23, LRRC23, PHF5A, YOD1, PHF7, IQGAP3, SEL1L3, REV1, UCN, IL1B, SPAG17, ANKRD18A, BCL2L2, THG1L,
GRB14, BAG3, TANC2, ZNF689, MAPRE1, RASAL1, MGST2, KLK13, RNF225, HIP1R, ATF6B, TCP11L1, DYNC2I2, NCKAP5L, LHB, DIS3L2, CA11, TMEM63B, RGCC, PKNOX2, SDHAF4, HIPK1, FTCD, SOX2, APMAP,
SLC14A2, CDH18, NHSL3, PSD3, ZYG11A, TAOK1, HDDC2, MAPKAPK2, FASTKD5, JAG1, MRTFA, GATB, APPBP2, RAB11FIP4, EIF4G3, VARS2, TNFAIP3, FRMPD1, JDP2, APBB1IP, RNLS, TOGARAM2, PLEKHO2, HLA-DMB, FAM168A,
UHRF2, FNIP2, MPG, ORMDL2, PTBP2, DAOA, MAST1, ZNF296, CEP89, LGR4, COG8, DYNLT2, CABYR, DHX37, ZFP62, BORCS7, MRPS28, ACAP3, CDC23, MGRN1, GNG12, PCDHGB3, PDE8A, ULK2, CGB1,
SELENOW, MARCKSL1, GAST, ARHGEF28, ADAM9, CLK2, PLEKHG3, IRAK4, MAD2L1BP, GCDH, SHISA9, DNPEP, IFNAR2, SLC39A7, EPB42, BCL10, RHOBTB3, NR2C2AP, DOC2A, IQCH, VIP, TAF1B, TRPV3, PTPN23, MAGI1,
PRKAR1B, TMEM167A, TMEM14B, ENPP3, CORO2B, MON1A, TUFT1, CCDC117, CHAC1, GALNT1, IGLV9-49, RNF166, VSIR, SERPINB9, KRT6B, DDX1, AHNAK, SERAC1, EML4, RBBP8NL, ACVR1B, NEURL4, SLC7A10, METAP1D, AFTPH,
GHR, MTFP1, FGF1, BTBD6, SLC26A5, HTR1E, AFP, ARL5A, TRAF4, MFAP4, SIN3A, INTS14, IGDCC4, TCP1, NFATC2, ADAMTSL4, TMEM130, DCAF8, GLRX2, UAP1, KAT14, GXYLT1, UBAC2, AGAP3, SULT1A2,
DCAF16, MTHFD2L, RNASEL, MRPS10, GPATCH4, THYN1, NR1D2, ALDH3A1, MRPS30, MTMR9, COX16, RUSF1, F2RL1, TAF10, PPARG, GOLT1A, DIAPH3, GALE, TMEM140, FPR1, MTHFR, PTPRA, PTPRG, SLC18B1, FBLL1,
FRMD4A, CNOT2, DENND5B, NOLC1, LASP1, PREPL, ZBED6, TNC, MACROD1, NIBAN1, RGMB, YIPF4, PARP12, MON2, TDRD3, KDM5B, CLCF1, CROT, DMAC2, ESYT3, UNC5A, CACNG2, CBX4, BLTP1, NDFIP2,
HJV, TPCN1, CCNA1, IL17C, ACOX3, PPP2R2D, BAZ2B, MND1, PCSK6, RNF121, AKAP7, KIZ, SCRN2, BORCS8, TMEM175, HNRNPA0, OS9, SORT1, CTU1, PDK1, ZNF654, GPC6, FRYL, IMPACT, DNAJC19,
CCDC71, BBS2, LONP2, ARFGEF1, VIM, TAF6L, SLC20A2, CUEDC2, MAGEB2, ADRB3, DUSP4, CXCR2, BMP2K, SPHK2, PSMD12, HNRNPUL2-BSCL2, CHUK, H2AC7, CALML3, PGD, YEATS4, ZNF432, GYG1, CCN5, OSBPL3,
NPC1L1, RBBP8, GNL3, SCARF2, ZNF740, CCDC70, USP53, C5orf47, RNFT2, SNRNP48, GGCT, PROCA1, SOS1, SLC25A42, MAML1, C10orf71, G3BP2, SAMD9, IPO7, MIB1, C18orf54, ABCA7, SOX12, ST6GALNAC1, TMEM268,
CCDC66, ZNF682, GTSF1L, ZC3H13, LARP1B, PARL, RRAGC, CCDC194, USP20, INO80, ALCAM, HIGD2A, ITLN2, RBPMS2, SLC1A3, CMC2, C6orf15, ITGA3, KRT10, ZCCHC2, BTNL9, TMEM134, MDFIC, SPNS3, UGP2,
TTC23, ATP6V1A, SLC12A8, PRRT1, ARHGAP10, FAM9B, SATL1, CAMKK2, SLC25A47, PRPF40A, DCSTAMP, NOXO1, CNIH2, CCDC3, PPP1R3E, BNIP1, STIM1, TENM1, TRPA1, UBAP1L, UPF3B, DHRS11, KIAA1755, PRSS21, PI4KB,
BNIP2, SLC39A9, AGTRAP, CALCOCO2, CEP19, GTPBP10, NUP214, IZUMO2, ALDH1L1, RNF122, PSMD6, DERL2, HEATR5B, SLC4A8, RNH1, ROPN1L, ARSK, SP6, PTPRF, FRS2, LMTK2, HSBP1, PPP2R5E, NCDN, TFCP2,
PLCXD1, PTPRE, REL, TM9SF4, TOR1B, FOXO1, RPL7A, ZC2HC1A, ATP5F1D, FRY, GRAMD1C, GSPT1, C13orf46, FAM149B1, BRWD1, FCHSD1, COX7A2, MAP2K4, MLXIPL, FN3KRP, RIOK1, RASSF6, SHARPIN, SDF4, TMX1,
PER2, SLC10A2, AKT1S1, E4F1, RNF149, NIFK, KPNB1, KLHL36, AMN, PPIL1, IFITM1, CDH3, HNF1A, EDAR, ZFP36, FASN, KIF21A, DIS3L, RUMY1, TTLL7, MRO, LETM2, OGA, BPIFC, CALCOCO1,
RTF2, H2AC25, TAGLN, ZRANB3, ZNF517, TMPRSS3, RAPGEF5, PAFAH2, PROX1, CEP70, BLVRB, BRD10, OSBPL9, MRPL44, PFKM, NRTN, FN3K, FAABTP, BRI3BP, ASF1A, NDUFAB1, CRPPA, MAGEA8, NSUN4, GZF1,
UBXN4, HLTF, MAVS, FNIP1, PTGIR, ATP6V1C1, WRAP53, MYH7B, HCAR1, SYNM, ASF1B, PCNX4, C3orf18, DCLRE1C, ADGRE3, TOMM5, U2SURP, P4HA2, LRP4, USB1, NPRL2, ENDOD1, PDZK1, PDE3A, NPY,
SMIM26, ZNF696, GTPBP4, SMG9, BIRC3, LHPP, RPL37, AUH, ZKSCAN8, SNCA, ABHD17C, FRMPD2, ZNRD2, UGT1A7, ZMYND11, PFKL, COP1, MTTP, OSBP, GREM2, SCAPER, ASCC2, SPRR1A, HEATR5A, NUDCD3,
SRPRA, EVA1B, LGI1, NCAPD3, MRPS7, ATXN1, UBB, ASAP2, RNF125, EXOC6B, RIN1, ANXA1, DPYD, SLC40A1, GPBP1L1, TSGA10, KANSL1L, RPL36, MAP1A, TOR1AIP2, GDNF, ALKBH1, ERCC4, RELL2, OBI1,
RAB20, MBD3, GLA, ACYP2, ANKRD40, CYBC1, DTWD2, PABIR1, NAPA, PPARD, FSTL3, UBXN7, AP3S2, CTH, TMEM91, GATA1, CORO1C, RANBP3, GPR45, CCL3L1, PTMS, PRKCH, IER5L, OAS3, UST,
ZNF749, EDDM13, FASTKD2, ZNF615, MIA2, SP8, ACE2, KCNJ10, STRAP, ZNF507, DIP2B, FAM13B, SLC35D1, VPS35, INPP5E, GOLGA4, GNPTG, CFAP20DC, MAB21L3, TRMT6, IP6K2, MADCAM1, IFI35, TRMU, PES1,
TC2N, CLDN16, PPP6R1, SLC9A1, MAPKAPK5, RPL8, USP24, PIGA, THAP1, MGAT5, NRBP1, ATXN3, TRANK1, PLA2G15, SLC16A2, BCLAF1, MIEF1, WSB2, FABP6, ZNF567, CELSR2, ATP2A1, MRFAP1L1, PLEKHG5, DEK,
KCNK15, ZC3H11A, TMEM117, ZNF319, ANP32B, KRT18, GINS2, AFDN, KICS2, ARL2BP, PIGK, PRKRIP1, EMID1, AGXT, MAN1A1, FGF18, RPS19BP1, NUDT1, TRMT112, TEX38, TBC1D20, MRPL42, CHRNA4, GP1BB, IL17B,
KCNG4, TNFRSF8, STOML1, NRL, ANKRD45, SMS, ERCC6, FAM163B, HS3ST1, GOLGA5, AQP3, GCN1, PSMB6, CDC6, RITA1, ZNF502, EFNA1, CCL4L1, ANKRD54, METTL5, LZTR1, PCDH12, DDX51, ASPSCR1, ANGPT1,
CD151, CMIP, LAMB3, WNK3, SPRY4, CDK2, LIN7C, RPL23A, PNKD, GMEB1, ADAM10, EML6, NUMBL, PDGFRB, ENTPD5, PAXIP1, MGAT4B, ATP23, CAPZA1, EHD4, VIPAS39, SLC25A53, BEX4, HSPE1-MOB4, EIF2B1,
EDRF1, LINC02694, RPN1, MVD, LRRC24, RBM6, IFT56, OGDH, GTSE1, TUBG1, CBY1, MYBL1, MCM5, HBEGF, KANSL1, NAV2, C1orf226, SMIM35, ZNF816, PSMA5, PNPT1, HUS1B, ANKRD6, TMEM247, ATE1,
UBE2Z, KIAA1549, DNAJC6, FBXL20, RNF31, EXOSC6, ABCA2, TUBG2, ZNF16, ATRN, ANKRD37, RRM2B, TCF19, MOB1B, TRIM36, ERCC1, CNOT12, DNMT1, JUNB, COPRS, PABPC1, BCL11A, PDK2, MLXIP, KCMF1,
DAP, ARHGEF1, HMMR, C14orf180, SLAMF8, SNRK, POLR1F, NKTR, CAMSAP2, SNRPD2, CNNM4, TUFM, LRP1, CRIP3, SLC43A1, KLHL10, AFMID, KIAA0930, RMI1, TRDV3, TRUB1, CFAP68, ADTRP, CIB3, ADAMTS17,
CMC1, BMP4, AIF1, EMILIN1, FOXC1, RNPEPL1, RNF25, SETD5, ALG6, FOXH1, USP48, SELENOM, INSYN2B, DENND2B, AGFG1, APBB3, EMP2, ETFBKMT, CKMT2, KCNF1, C1orf198, GPR42, SSBP4, EXOC3L4, INTS2,
NDRG3, TBC1D1, SPAG7, CEBPD, PRDX5, DRD1, TRIM29, PLCG1, RAB11B, RALGAPB, PIWIL2, TMBIM4, PAFAH1B3, TPP1, INKA2, NPC2, DDHD1, IQCF2, CYB561, PIP5K1A, DNAJC28, ELP6, VAC14, MXI1, ZNF518B,
PRNP, PDGFRA, NHEJ1, EEF1E1, PMS2, DSTYK, ETFDH, BROX, EXD2, XRCC4, APIP, LILRB3, PLEKHM1, FAM184A, TPGS1, GCFC2, CD109, FOXK1, PPP4R3A, NUDT4, CNTFR, KIAA0586, CHST10, CIITA, ATP13A4,
CYP46A1, APEH, SLC38A7, SERPINE2, OR5C1, FANCG, ROBO1, TPPP, COPS7B, AQP10, SELENOF, HSPBP1, COPS4, SPATA33, SDSL, HERC4, EPHA3, PARD6B, AP3M1, NELFA, VPS53, CIP2A, NIPSNAP2, MUCL1, CDC16,
RCC2, PHKA2, AHCYL1, EXTL1, FNDC7, CHURC1, HDX, ID4, CCT8, CNNM2, CD163L1, AK3, IL21, PLGRKT, NFYB, SLCO4A1, ZGLP1, POPDC2, RAG2, HES6, UPK3B, CALM1, SQOR, MIS18BP1, RNF8,
CBY3, NNT, FGB, SLC16A10, CUL5, HKDC1, TFB2M, CD74, TAF13, RNF44, B3GNT5, TMEM192, PPP6R3, GLI3, VAMP7, DHODH, ANO1, PSMA2, TIMM23, SCRN1, TMEM179B, RPLP0, MPC1, REEP3, KHK,
EIF2AK3, TSPAN2, DOK7, PXT1, OR6Q1, RASGRP2, PRND, ACTR1A, TMEM135, FAM114A2, ANKRD50, LDB3, ZCCHC4, D2HGDH, PRELID2, TBATA, DAPK2, TRBV14, ACTR6, COMMD1, HCN2, LETMD1, MED27, ASGR1, EIF2AK2,
MEX3C, PI4K2A, MRPS21, DPP6, SH3PXD2A, THUMPD3, CFAP96, ANKUB1, OGFRL1, USE1, NCR3, AGPAT2, ZNF879, TUBGCP5, WHRN, BAIAP2L2, GTF2H5, RPL9, ATP1B3, GGT7, RPA2, OVOL1, CCT5, KLF4, C1orf53,
PDX1, NTRK1, PGAM1, ARHGAP1, GALK2, TMEM161A, PRICKLE3, ADAMTS4, PAN3, MBD1, TM4SF4, LDHC, TLE5, DAB1, AGO4, C8orf48, KRT75, TLE3, NHERF1, RNF181, VPS16, PEX11A, SEPTIN10, NADK2, URGCP-MRPS24,
HACD2, TRAPPC10, SMC1A, HIF1A, CRHR1, SCHIP1, KDELR2, CLEC5A, TMEM33, EIF3J, KLF14, HEXD, SMIM10L2B, PRDX2, MRPL38, FTL, SYT5, PLCE1, XYLT2, ELP2, ENPP1, AKAP11, C19orf53, RMND1, ABCG1,
MAML2, CANT1, EIF2B2, AFG3L2, FSBP, IL17RA, SLC22A15, GPN3, NGDN, GLCE, CLPB, GPR156, ZNF641, RDH8, MAGEA12, RAPH1, C11orf52, TELO2, SLC35B2, SPACA9, RAD1, PLEKHG1, RNASEH1, SCG5, PRKAB2,
LARP1, NRF1, CFAP99, FBN3, RNF187, NOBOX, PITX3, VNN2, CAMTA1, DIXDC1, RP2, KLHL27, RELT, ATOSA, GALNT11, TLCD4-RWDD3, CYP4F3, ATF2, LRRC8C, DYRK3, GATC, LIMS1, SPMIP8, SIX5, GIGYF2,
ASPH, ZNF396, LIMK2, AVIL, WDR83, ALDH1B1, H4C1, SRP19, CISD3, PLK1, STX17, RHOD, TCEAL1, MAFK, PRSS36, ZNF44, CHMP6, GABBR1, MECOM, KPNA1, WIPI2, ARID5B, ARHGAP11B, TUBA4B, DLL3,
STBD1, SEC23B, UQCC4, VDAC1, TPI1, ZNF202, HMCN2, NUS1, TP53I11, UBQLN1, RNF145, ZNF280C, RNF175, SUPV3L1, TMEM59L, LAMTOR5, ARSJ, LOXL4, CIAO1, FOXP4, MTARC1, FNDC1, SPDYC, MAD2L1, PGF,
C22orf46P, TEX10, KIAA1143, PHC1, C5AR2, WBP1L, PRTG, ANKHD1-EIF4EBP3, THEM4, JPH4, EAPP, RHBG, TGDS, NUBP2, PIK3AP1, ALG12, SP2, PAOX, UBE2G1, POPDC3, IKZF3, COL19A1, MARCHF9, PAM16, ASCC3,
HCFC1R1, STEAP3, WDR77, GGH, FPR3, EFL1, ANO6, STARD6, SH3YL1, WDR70, ADPGK, ELOVL2, SLC46A3, DGAT2, LGALS7, SLFN5, G6PC3, ISM1, SLC5A3, TANC1, HIGD1A, RLF, ZNF570, PI16, ETS1,
PCBP1, KHDRBS1, TES, FUT8, PRKAG1, NUDC, HAUS3, SORBS2, PIKFYVE, ERGIC2, C11orf24, TSSK3, RO60, KDELR1, FAM107B, MPIG6B, GARS1, F8, HDAC11, SHISA4, ZNF438, SGTA, TMEM52, OSBPL11, ZBTB22,
NUP58, SNX17, PTTG1, FAM91A1, SLC25A35, MAIP1, MMD, RSAD1, PPP1R14C, ZNF189, BLTP3B, UBXN11, MRPS5, TRIP10, FBXO3, HP1BP3, ING2, H1-3, ZNF490, CALHM5, IGF2BP2, UBASH3B, DDX52, EPB41L4B, REPS2,
URB1, KLRG2, CRYGC, ANKRD16, APBB1, MCF2L, GCSH, BRF2, MRPS24, RPS4X, IGLV7-43, UBE2Q1, PTAR1, JAG2, ACTL6A, RNF215, TMEM143, S1PR1, MACROD2, DNA2, SYN1, SMIM10L1, KCNN3, CNTROB, BTN3A2,
XPOT, DNAH1, MIMS2, WDR3, EID2, RPS3A, BRAT1, PLPP3, CDR2L, PRADC1, BCKDK, CCDC138, DNAJC3, FLNB, TMEM63C, LTK, PDIA6, RPS6KB2, STAT2, PPIF, KIF2C, MRPS23, DCTN1, ZNF526, ALKBH2,
AP2A2, CSGALNACT1, TNNT2, SACS, ASH1L, TRIM66, DSTN, SPRR4, SRSF9, KANK1, ZKSCAN3, ATRIP, TMEM200C, C7orf25, PLXNB1, UBE3C, ADCY6, CIZ1, C3AR1, USF3, CHMP2B, ACD, CHPF2, TTC33, RBM11,
CRYL1, FAM220A, CAPNS2, TUT7, ARID4B, TMIE, CLEC19A, PARD3B, CNEP1R1, CPZ, NLRP6, RAD9A, MYG1, IARS1, MSANTD1, ZDHHC22, STX12, UBTF, IAH1, GFRA2, ZSCAN20, TBL1XR1, PAMR1, CRY2, KPNA2,
QTRT2, CFAP157, MAPK12, RPLP1, WFDC3, RPP25, AMER1, MRNIP, C2CD2, BTF3, ZNF789, CD72, UBA5, RPL6, VMP1, CRYGN, IFI27L2, PLXNA3, TMEM214, TTC16, TMEM128, SEC24C, ZNF20, PMPCB, ACAA2,
GRWD1, RANGAP1, SAPCD2, SNORC, MED4, ZNF174, WDR5B, MISO1, HOXA13, ZNF850, MICOS13, STK38, SLC39A8, LSM8, BFAR, WDSUB1, SLIRP, LSP1, HNRNPU, KIFC3, GNPDA2, H2BC3, TSEN15, TRADD, ZNF582,
CREBRF, HMSD, SSNA1, ERRFI1, TMEM239, RAP2B, HAS2, TMEM186, GLB1L, HSPD1, SSH3, KRT77, N4BP3, VSTM4, PKN3, CACHD1, MTX2, CDK17, APOD, ZNF804B, CLK3, MYO1G, MTMR4, POLR2D, ZNF135,
PIP4K2A, THAP7, USP11, RPS12, DVL1, RABL6, STT3A, TOMM20, ARHGAP25, LRTM1, ZNF549, NUDT13, ZCCHC7, SEC24B, CDC5L, S100A8, UBE2E2, DGCR6L, SALL4, NDUFB7, SSUH2, XYLB, NARS2, TRIR, HSDL1,
UBE2A, ZNF610, PON3, HOXD12, ZDHHC12, OGFOD1, RTBDN, SLC22A12, LENG8, RUFY1, SCG3, PTCD2, WDR82, IGLV3-25, CD3D, IGLV3-22, CD83, CRYBG2, CEP120, POLR2M, PRSS35, CEP295, ACTR3B, ZNF442, ZNF687,
ESCO1, ELANE, LILRA1, CPNE8, SEM1, P2RY1, FERMT1, MNDA, TMPPE, NUTF2, SH3BGRL2, PIAS3, PATJ, GMFG, TAFA2, SPI1, SFXN1, ERCC2, RUNX1T1, MMRN1, UTP20, SLC12A7, TNFRSF17, SLC6A6, INPP5D,
FUT7, SDR9C7, UBOX5, UQCC6, TLE2, AGR2, CAPN7, NUP133, SHC3, ITPR3, UBXN8, CGGBP1, RNASE1, CHIC2, COL27A1, UBAP2L, POLR3F, LRBA, ZNF219, MBNL3, LRP2BP, CTSC, SGCE, ZFYVE26, DYNLT4,
FUT3, TGFB3, RFX5, BICDL1, UBE2V1, TMT1A, RALA, C15orf62, OAS1, RGS5, TOLLIP, H2BC11, SPTA1, RNF20, ERBB3, KMO, GIMAP8, TMEM126A, ZNF780B, CCDC47, TCF3, GABRQ, MAP3K15, PHETA1, SDAD1,
MYCBP, DSEL, PLXND1, LRRC57, CAB39, TMIGD3, COA7, SIX3, TRPT1, IGLV3-32, FLNA, MFHAS1, CTU2, MKRN2OS, DNAH9, CDKAL1, NRIP1, SRCAP, TMEM125, C20orf203, SUPT4H1, HOXC6, PYURF, PAN2, RPP40,
TRAJ3, BPNT1, HSPA1B, BEST3, PSMA3, CBLIF, HINFP, GDF3, KLF16, FCGR2A, HSF1, RNF152, HSPBAP1, ZNF77, ZNF266, TBC1D10C, IFFO2, SNAPC1, PSMG1, SRSF10, HIF1AN, EBI3, NR3C2, PELP1, TACO1,
TULP2, TIGD2, HMGCR, SLC35B3, CFAP210, MFSD6L, BARHL2, CNN3, CDC7, MCFD2, ZNF23, DBNDD1, FAHD1, ANKRD49, CERK, RBM43, C2CD2L, NCOA3, MIMS1, CASZ1, ATP5F1A, C1RL, ETV6, CD34, ASL,
CASP7, CD22, GDF7, TRAJ2, FYRD1, EIF3E, CCDC34, ANKRD13C-DT, ZNF10, RPF1, MYH7, PRCP, GLB1, DLX1, GARRE1, SNRNP35, TRIP12, DHRS7B, BIRC6, C1orf105, POU2AF1, NME1, MACROH2A2, OFD1, PTPRJ,
TPRN, ZNF862, NAT9, SPAG9, OMA1, PIK3C2G, NEK4, TSNAX-DISC1, CFAP221, DUSP22, NGRN, UBE2K, NOTCH1, CCDC116, EXOSC5, KLF6, TMEM231, FXYD5, ORC3, TENT4B, FBXO8, NUFIP1, GUCA2B, STX18, COG7
